# G protein-coupled receptor homodimeric complex

Organism: Homo sapiens
Source: Gene Ontology annotations
Aspect: cellular component
Evidence codes: IPI physical interaction

A protein complex that contains two G protein-coupled receptors (GPCRs) of the same subtype. Formation of a GPCR homodimer may be important for the transport of newly formed receptors to the cell surface, and the function of the receptor.

Genes annotated directly (1):
- GRM1 (glutamate metabotropic receptor 1): part of, IPI with GRM1 PMID:10945991

Identifier: GO:0038038
Synonyms: G-protein coupled receptor homodimer; G-protein coupled receptor homodimeric complex; GPCR homodimer
Parent terms: is a G protein-coupled receptor dimeric complex
